Organism: Homo sapiens
Source: Alliance of Genome Resources disease annotations
Evidence codes: IAGP association of genotype and phenotype; IEA electronic annotation

Associated genes (1):
- DNAH10 (dynein axonemal heavy chain 10): implicated via orthology, IEA based on Dnah10 (Mmu) | implicated, IAGP

Disease: spermatogenic failure 56
A spermatogenic failure characterized by male infertility due to multiple morphologic abnormalities of the flagella with severely reduced sperm motility that has material basis in homozygous or compound heterozygous mutation in the DNAH10 gene on chromosome 12q24.31.
Identifier: DOID:0112336
Synonyms: DNAH10-RELATED CONDITION; SPGF56
Parent terms: is a autosomal recessive disease; is a spermatogenic failure
